GO0048856 anatomical structure development
Mus musculus, miEAA, miRWalk GO mature

microRNAs (2):
mmu-miR-425-5p, mmu-miR-17-5p
